Gene list: NFS1
Species: Homo sapiens
Database: Enrichr library BioPlex 2017
Set type: proteins that physically interact with the named protein or belong to its complex
Resource: http://bioplex.hms.harvard.edu/

Genes (17):
- CDNF (cerebral dopamine neurotrophic factor)
- ZWINT (ZW10 interacting kinetochore protein)
- OXT (oxytocin/neurophysin I prepropeptide)
- BPNT1 (3'(2'), 5'-bisphosphate nucleotidase 1)
- KLHL22 (kelch like family member 22)
- GPX7 (glutathione peroxidase 7)
- PCGF2 (polycomb group ring finger 2)
- DYNC1LI1 (dynein cytoplasmic 1 light intermediate chain 1)
- MRRF (mitochondrial ribosome recycling factor)
- DLD (dihydrolipoamide dehydrogenase)
- NDUFAB1 (NADH:ubiquinone oxidoreductase subunit AB1)
- ACAD9 (acyl-CoA dehydrogenase family member 9)
- EEF1AKMT1 (EEF1A lysine methyltransferase 1)
- IKZF1 (IKAROS family zinc finger 1)
- HLA-DPB1 (major histocompatibility complex, class II, DP beta 1)
- HSPA8 (heat shock protein family A (Hsp70) member 8)
- PICK1 (protein interacting with PRKCA 1)
